Organism: Sus scrofa
Source: Gene Ontology annotations
Aspect: biological process
Evidence codes: IEA electronic annotation

Genes annotated directly (2):
- NPR2 (natriuretic peptide receptor 2): involved in, IEA
- NPPC (natriuretic peptide C): involved in, IEA

GO term: gastric emptying
The process in which the liquid and liquid-suspended solid contents of the stomach exit through the pylorus into the duodenum.
Identifier: GO:0035483
Parent terms: is a gastric motility
